Malrotation Of Kidney
Homo sapiens, Harmonizome dataset DisGeNET Gene-Disease Associations

Link: https://www.disgenet.org/browser/0/1/0/C0238210
Set type: disease
Association: gene-disease associations curated from genetic association studies
Measurement: genetic association by data aggregation from genome-wide association and other genetic association studies

Genes (8):
ANOS1, EYA1, FIBP, SALL4, SERPINA4, SIX1, STRA6, TRIM8
